# hsa-miR-609

Organism: Homo sapiens
Source: Harmonizome dataset TargetScan Predicted Conserved microRNA Targets
Set type: microRNA
Association: target gene-microRNA associations predicted using conserved miRNA seed sequences
Measurement: association by computational motif search

microRNA 609. microRNAs (miRNAs) are short (20-24 nt) non-coding RNAs that are involved in post-transcriptional regulation of gene expression in multicellular organisms by affecting both the stability and translation of mRNAs. miRNAs are transcribed by RNA polymerase II as part of capped and polyadenylated primary transcripts (pri-miRNAs) that can be either protein-coding or non-coding. The primary transcript is cleaved by the Drosha ribonuclease III enzyme to produce an approximately 70-nt stem-loop precursor miRNA (pre-miRNA), which is further cleaved by the cytoplasmic Dicer ribonuclease to generate the mature miRNA and antisense miRNA star (miRNA*) products. The mature miRNA is incorporated into a RNA-induced silencing complex (RISC), which recognizes target mRNAs through imperfect base pairing with the miRNA and most commonly results in translational inhibition or destabilization of the target mRNA. The RefSeq represents the predicted microRNA stem-loop. [provided by RefSeq, Sep 2009] (NCBI Entrez Gene Database, 693194)

Genes (80):
- LSM12 (LSM12 homolog)
- PLPPR5 (phospholipid phosphatase related 5)
- MYLIP (myosin regulatory light chain interacting protein)
- FBXO9 (F-box protein 9)
- CBLN3 (cerebellin 3 precursor)
- TMEM164 (transmembrane protein 164)
- EEF1AKMT2 (EEF1A lysine methyltransferase 2)
- TLE5 (TLE family member 5, transcriptional modulator)
- ELAPOR1 (endosome-lysosome associated apoptosis and autophagy regulator 1)
- PEG3 (paternally expressed 3)
- ATP6V1C1 (ATPase H+ transporting V1 subunit C1)
- SHOX2 (SHOX homeobox 2)
- IL1A (interleukin 1 alpha)
- SYNGR2 (synaptogyrin 2)
- NAP1L5 (nucleosome assembly protein 1 like 5)
- SAMD4A (sterile alpha motif domain containing 4A)
- NFKB2 (nuclear factor kappa B subunit 2)
- CASK (calcium/calmodulin dependent serine protein kinase)
- NRXN2 (neurexin 2)
- ZNF362 (zinc finger protein 362)
- SLC30A6 (solute carrier family 30 member 6)
- PHB1 (prohibitin 1)
- SFMBT2 (Scm like with four mbt domains 2)
- KLF3 (KLF transcription factor 3)
- AHDC1 (AT-hook DNA binding motif containing 1)
- SPMAP2 (sperm microtubule associated protein 2)
- BTBD9 (BTB domain containing 9)
- SIK3 (SIK family kinase 3)
- RERE (arginine-glutamic acid dipeptide repeats)
- TGFBR3 (transforming growth factor beta receptor 3)
- NBEA (neurobeachin)
- BAZ2B (bromodomain adjacent to zinc finger domain 2B)
- PITPNM2 (phosphatidylinositol transfer protein membrane associated 2)
- STAG3L4 (STAG3 cohesin complex component like 4 (pseudogene))
- UBE2QL1 (ubiquitin conjugating enzyme E2 QL1)
- GREM1 (gremlin 1, DAN family BMP antagonist)
- PTPRD (protein tyrosine phosphatase receptor type D)
- PARP16 (poly(ADP-ribose) polymerase family member 16)
- MAP1B (microtubule associated protein 1B)
- LRTM2 (leucine rich repeat transmembrane protein 2)
- NCDN (neurochondrin)
- SLC30A4 (solute carrier family 30 member 4)
- KDM7A (lysine demethylase 7A)
- TFE3 (transcription factor binding to IGHM enhancer 3)
- ARHGEF12 (Rho guanine nucleotide exchange factor 12)
- CNTD1 (cyclin N-terminal domain containing 1)
- KLF12 (KLF transcription factor 12)
- APBA1 (amyloid beta precursor protein binding family A member 1)
- DCAF11 (DDB1 and CUL4 associated factor 11)
- ARID1A (AT-rich interaction domain 1A)
- VAPA (VAMP associated protein A)
- SUSD2 (sushi domain containing 2)
- KIRREL1 (kirre like nephrin family adhesion molecule 1)
- TMEM107 (transmembrane protein 107)
- MN1 (MN1 proto-oncogene, transcriptional regulator)
- FXR2 (FMR1 autosomal homolog 2)
- METTL8 (methyltransferase 8, tRNA N3-cytidine)
- SZRD1 (SUZ RNA binding domain containing 1)
- ADCY9 (adenylate cyclase 9)
- LMOD1 (leiomodin 1)
- RASAL2 (RAS protein activator like 2)
- NR3C1 (nuclear receptor subfamily 3 group C member 1)
- GABRB2 (gamma-aminobutyric acid type A receptor subunit beta2)
- TMEM178B (transmembrane protein 178B)
- PALM2AKAP2 (PALM2 and AKAP2 fusion)
- PRCD (photoreceptor disc component)
- RLIM (ring finger protein, LIM domain interacting)
- ZNF385A (zinc finger protein 385A)
- USP46 (ubiquitin specific peptidase 46)
- NXPE3 (neurexophilin and PC-esterase domain family member 3)
- MBD6 (methyl-CpG binding domain protein 6)
- ISLR2 (immunoglobulin superfamily containing leucine rich repeat 2)
- WNT4 (Wnt family member 4)
- FZD5 (frizzled class receptor 5)
- CALU (calumenin)
- TTBK1 (tau tubulin kinase 1)
- AFF2 (ALF transcription elongation factor 2)
- FOXP4 (forkhead box P4)
- BNC2 (basonuclin zinc finger protein 2)
- KCMF1 (potassium channel modulatory factor 1)

Link: http://www.targetscan.org/cgi-bin/targetscan/vert_70/targetscan.cgi?mirg=hsa-miR-609
